Gene list: Sildenafil
Species: Homo sapiens
Database: Enrichr library MAGMA Drugs and Diseases
Set type: genes mapped to variants associated with a trait
Resource: https://github.com/nybell/drugsets/tree/main/DATA/GENESETS

Genes (14):
- PDE6G (phosphodiesterase 6G)
- CYP3A5 (cytochrome P450 family 3 subfamily A member 5)
- PDE6H (phosphodiesterase 6H)
- ABCC5 (ATP binding cassette subfamily C member 5)
- NOS3 (nitric oxide synthase 3)
- CYP3A4 (cytochrome P450 family 3 subfamily A member 4)
- PDE6C (phosphodiesterase 6C)
- SLCO2B1 (solute carrier organic anion transporter family member 2B1)
- SLCO1B3 (solute carrier organic anion transporter family member 1B3)
- ACE (angiotensin I converting enzyme)
- VEGFA (vascular endothelial growth factor A)
- GNB3 (G protein subunit beta 3)
- PDE5A (phosphodiesterase 5A)
- SLCO1B1 (solute carrier organic anion transporter family member 1B1)
